microRNA: hsa-miR-570-3p
Species: Homo sapiens
Database: DIANA-TarBase v9

Targets supported by PAR-CLIP (157):
ABHD17B ADAR AGO2 AGPAT1 AMMECR1L ANP32E AP3M1 ARID5B ATG14 ATL3 ATP6V0B AURKB B4GALT5 BAX BCL2L11 BLM BRD2 BTBD10 BZW1 CALM2 CBX3 CDC42 CDC5L CDK4 CDR2
CEP55 CKAP2 CNOT9 CPEB3 CREM CRK CRTAP CSDE1 DAG1 DDAH1 DENND4B DESI2 DIP2B DUSP1 EIF4EBP2 EIF5A ERGIC1 FBXO46 FOS GDAP2 GPCPD1 HEATR1 HNRNPA0 HNRNPC HNRNPUL1
HPS4 KHSRP KLHL14 KMT2D LIMK2 LINC02693 LMTK2 LPCAT3 LZTS2 MAMLD1 MED13L MED19 MEX3D MITF MKNK2 MORC4 MOSMO MPV17 MRPL10 MRPL19 MSL1 MYC MYLIP NAP1L1 NAP1L4
NBN NCBP2 NDC1 NEFH NETO2 NEXN NFIL3 NOTCH2 PAN3 PCBP2 PDK4 PEDS1-UBE2V1 PGD PLAGL2 PLEKHM3 POC1B-GALNT4 PPIA PPM1G PPP1CC PPP1R14B PPP2R5E PRPF8 PRRC2B PSMA2 PSMD6
PTEN PTP4A2 PURB RAC1 RHOC RMND5A RNF10 RNF182 RPRD1B RRN3 RTF1 RUNX3 SAMD12 SENP1 SENP2 SERTAD2 SGK3 SLC38A2 SMNDC1 SMUG1 SNTB1 SPEN SPRED2 SPTAN1 STAT1
STX16 SURF4 SYNPO TAOK1 TBR1 THAP1 THG1L TMEM109 TNRC6B TOMM20 TUBGCP4 UBE3C UGCG USP22 USP39 VKORC1L1 XPO7 XPR1 YAP1 YY1AP1 ZBTB18 ZC3H15 ZC3HAV1L ZFHX3 ZNF24
ZNF280B ZNF362 ZNF385B ZNF451 ZNF460 ZNF468 ZNF700
